hsa-miR-448
Homo sapiens, Harmonizome dataset MiRTarBase microRNA Targets

microRNA 448. microRNAs (miRNAs) are short (20-24 nt) non-coding RNAs that are involved in post-transcriptional regulation of gene expression in multicellular organisms by affecting both the stability and translation of mRNAs. miRNAs are transcribed by RNA polymerase II as part of capped and polyadenylated primary transcripts (pri-miRNAs) that can be either protein-coding or non-coding. The primary transcript is cleaved by the Drosha ribonuclease III enzyme to produce an approximately 70-nt stem-loop precursor miRNA (pre-miRNA), which is further cleaved by the cytoplasmic Dicer ribonuclease to generate the mature miRNA and antisense miRNA star (miRNA*) products. The mature miRNA is incorporated into a RNA-induced silencing complex (RISC), which recognizes target mRNAs through imperfect base pairing with the miRNA and most commonly results in translational inhibition or destabilization of the target mRNA. The RefSeq represents the predicted microRNA stem-loop. [provided by RefSeq, Sep 2009] (NCBI Entrez Gene Database, 554212)

Link: http://mirtarbase.mbc.nctu.edu.tw/php/detail.php?mirtid=MIRT005643
Set type: microRNA
Association: target gene-microRNA associations from low-throughput or high-throughput microRNA targeting studies
Measurement: association by data aggregation

Genes (1):
- SATB1 (SATB homeobox 1)
